Organism: Mus musculus
Source: miEAA, NPInter mature

microRNAs (4):
- mmu-miR-1961
- mmu-miR-196a-5p
- mmu-miR-196b-5p
- mmu-miR-98-5p

microRNA set: Tbc1d13
